POLR2AphosphoS5 MEL cell line mm9
Mus musculus, Enrichr library ENCODE TF ChIP-seq 2015

Set type: target genes near binding peaks of a transcription factor in ChIP experiments
Resource: http://genome.ucsc.edu/ENCODE/downloads.html

Genes (2659):
0610039K10Rik, 0610040F04Rik, 1110002L01Rik, 1110019D14Rik, 1110038B12Rik, 1300002E11Rik, 1500015A07Rik, 1600020E01Rik, 1700001G11Rik, 1700003G18Rik, 1700008J07Rik, 1700012D01Rik, 1700113A16Rik, 1700123O20Rik, 1810024B03Rik, 1810030O07Rik, 1810044D09Rik, 1810055G02Rik, 1810062G17Rik, 2010109A12Rik, 2010320M18Rik, 2210016L21Rik, 2300009A05Rik, 2310033P09Rik, 2310034G01Rik,
2310068J16Rik, 2410002F23Rik, 2410006H16Rik, 2510002D24Rik, 2610020C07Rik, 2610318N02Rik, 2810001G20Rik, 2810013P06Rik, 2810408I11Rik, 2900060B14Rik, 3110001I22RIK, 3110009E18Rik, 3110040N11Rik, 3830408C21Rik, 4632427E13Rik, 4732416N19Rik, 4833418N02Rik, 4833420G17Rik, 4921531C22Rik, 4930412C18Rik, 4930426L09Rik, 4930455D15Rik, 4930471M09Rik, 4930502E09Rik, 4930520O04Rik,
4930522O17Rik, 4930539J05Rik, 4930568E12Rik, 4931414P19Rik, 4931440J10Rik, 4932412D23Rik, 4933433G15Rik, 5033406O09Rik, 5430402O13Rik, 5430416N02Rik, 6030458C11Rik, 6330549D23Rik, 9130401M01Rik, A330035P11Rik, A630066F11Rik, A630089N07Rik, A730008H23Rik, A930015D03Rik, AA465934, AA543186, Aacs, Aamdc, Aars1, Aasdh, Aasdhppt,
Abca1, Abcb10, Abcb4, Abcb6, Abcb8, Abcb9, Abcc10, Abce1, Abcf3, Abhd12, Abi1, Abraxas1, Acbd5, Acbd6, Acer2, Acer3, Ache, Acot13, Acot2, Acot8, Acot9, Acsl3, Actr1a, Actr2, Actr3,
Actr6, Actr8, Acy3, Acyp2, Adcy6, Adissp, Adk, Adpgk, AF357399, Aff1, Afg2a, Ago3, Agpat2, Agpat4, Agpat5, Ahctf1, Ahcy, Ahcyl2, Ahsa1, AI314180, AI427809, AI462493, Aimp2, Airim, Ak2,
Akap8, Akap8l, Akip1, Aldh3a2, Aldh6a1, Alg11, Alg13, Alg2, Alg8, Alkbh1, Alkbh7, Alox5ap, Amd1, Amd2, Amdhd2, Amn1, Amz2, Anapc1, Anapc10, Anapc16, Anapc5, Angpt1, Ankfy1, Ankhd1, Ankle1,
Ankmy2, Ankrd10, Ankrd11, Ankrd26, Anln, Ano6, Anp32e, Anxa5, Ap1s2, Ap3m1, Ap5z1, Apaf1, Apbb1ip, Apbb3, Apc, Apex1, Aplf, Aplp2, Appbp2, Appbp2os, Aqp1, Araf, Arb2a, Arf1, Arf4,
Arfgap1, Arfgap2, Por, Arhgap18, Arhgap19, Arhgap30, Arhgap35, Arhgap45, Arhgdia, Arhgef18, Arid4a, Arid5a, Arih1, Arih2, Arl14ep, Arl15, Arl6ip1, Armc8, Arnt, Arrb1, Arrdc3, Arsg, Asb1, Ascc1, Asf1b,
Ash2l, Asns, Aspscr1, Asrgl1, Asxl1, Asxl2, Asxl3, Atad2, Atad2b, Atat1, Atf2, Atf3, Atf4, Atf5, Atf6, Atf7, Atf7ip, Atg10, Atic, Atox1, Atp11c, Atp1a1, Atp1b2, Atp2a2, Atp5f1c,
Atp5f1d, Atp5f1e, Atp5if1, Atp5mc2, Atp5mc3, Atp5mg, Atp5mk, Atp6ap1, Atp6ap2, Atp6v0c, Atp6v0c-ps2, Atp6v0e, Atp6v1a, Atp6v1b2, Atp6v1e1, Atp7b, Atraid, Atrx, AU041133, Aurka, Aurkb, AV051173, AW209491, Azin1, B130034C11Rik,
B2m, B3galnt2, B3galt4, B3gnt2, B4galnt1, B4galt3, B930059L03Rik, B9d2, Babam2, Bacc1, Bach1, Bag3, Baiap2, Bambi, Banp, BC002163, BC003965, BC005537, BC026590, BC029722, BC031181, BC037704, BC048644, BC049715, BC052040,
BC053749, BC090627, Bcl11a, Bcl2l11, Bcl7b, Bclaf1, Bclaf3, Bfar, Bicd1, Bid, Birc3, Birc5, Bkgd, Bloc1s3, Bloc1s4, Bltp3a, Blvra, Bnip3, Bola1, Borcs7, Bphl, Bpifb4, Brat1, Brca2, Brd2,
Brd8, Brip1, Brme1, Btaf1, Btbd9, Btd, Btf3, Btf3l4, Btg1, Btg2, Btk, Bub1b, Bud31, Bzw2, C030006K11Rik, C130036L24Rik, C1d, C1qbp, C87436, C920006O11Rik, C920021L13Rik, Ca2, Cab39l, Cabin1, Cabyr,
Cage1, Calm1, Calm2, Calr, Calu, Caml, Canx, Capn10, Caprin1, Caprin2, Capza1, Cars2, Casp3, Casp8, Cat, Cbr1, Cbr4, Cbx5, Ccar1, Ccdc117, Ccdc137, Ccdc142, Ccdc163, Ccdc174, Ccdc18,
Ccdc25, Ccdc47, Ccdc62, Ccdc97, Ccna2, Ccnb1, Ccnb2, Ccnd2, Ccnd3, Ccndbp1, Ccng1, Ccnl1, Ccnt2, Cct2, Cct3, Cct4, Cct5, Cct6b, Cct7, Cct8, Cd151, Cd164, Cd24a, Cd274, Cd2bp2,
Cd46, Cd47, Cd48, Cd68, Cd81, Cdan1, Cdc20, Cdc25a, Cdc25b, Cdc25c, Cdc26, Cdc40, Cdc42, Cdc42ep4, Cdc42se1, Cdc45, Cdc5l, Cdc6, Cdca5, Cdca7l, Cdca8, Cdk1, Cdk11b, Cdk12, Cdk13,
Cdk16, Cdk5rap1, Cdk5rap3, Cdk6, Cdk7, Cdk8, Cdkl4, Cdkl5, Cdkn1b, Cdkn2aip, Cdnf, Cdpf1, Cds2, Cebpz, Cenpa, Cenpe, Cenph, Cenpo, Cenpt, Cenpw, Cep295, Cep55, Cep57, Cep85, Cep97,
Cers2, Cert1, Cetn3, Cfap20, Cfdp1, Cfl1, Cgrrf1, Chac2, Chaserr, Chchd2, Chchd4, Chchd7, Chd1, Chd4, Chek2, Chka, Chkb, Chml, Chmp1b2, Chmp2a, Chmp3, Chpf2, Chrac1, Chst12, Chtop,
Ciao1, Ciao2a, Ciart, Cic, Cipc, Cisd2, Cited2, Cited4, Cklf, Cks1b, Cks2, Clcn3, Clcn4, Cldn34c1, Clhc1, Clk1, Clk4, Cln8, Clpp, Clspn, Clstn3, Clta, Clybl, Cmc2, Cnbd2,
Cnbp, Cnnm2, Cnot8, Cnst, Cntrob, Coa5, Coa6, Coasy, Coil, Commd1, Commd5, Comt, Comtd1, Copa, Cops3, Cops7a, Cops8, Coq3, Cotl1, Cox10, Cox14, Cox15, Cox18, Cox20, Cox5a,
Cox6b2, Cox7a2, Cox7b, Cox7c, Coxfa4, Cpeb2, Cpox, Cpq, Cpsf1, Cpsf2, Cr1l, Crat, Crebzf, Creg1, Crip1, Crk, Crppa, Crtc2, Cry2, Csde1, Cse1l, Csgalnact2, Csrnp2, Csrp1, Cstf1,
Cstf2, Ctbs, Ctdnep1, Ctdp1, Ctdspl2, Cth, Ctnnb1, Ctnnd1, Ctsc, Ctse, Ctu2, Cuta, Cutc, Cwf19l2, Cxcr4, Cyb5a, Cyb5b, Cyb5d1, Cyp3a11, D030056L22Rik, D16Ertd472e, D2hgdh, D330041H03Rik, D8Ertd738e, Daam1,
Daglb, Dancr, Dapp1, Dazap2, Dbi, Dbil5, Dbndd2, Dbnl, Dcaf10, Dcaf11, Dcaf12, Dcaf6, Dcaf8, Dck, Dclre1a, Dcps, Dctn6, Dcun1d5, Ddb1, Ddit4, Ddn, Ddx19a, Ddx21, Ddx23, Ddx39a,
Ddx39b, Ddx3x, Ddx3y, Ddx42, Ddx46, Ddx5, Ddx55, Ddx56, Dedd2, Def6, Degs1, Dennd10, Dennd4a, Dennd4b, Dennd4c, Dennd6a, Dera, Derl1, Desi2, Dgat2, Dguok, Dhcr7, Dhps, Dhrs11, Dhx9,
Dlx1, Dmac2l, Dnaaf10, Dnaja1, Dnaja2, Dnaja3, Dnajb14, Dnajb2, Dnajb4, Dnajb6, Dnajb9, Dnajc1, Dnajc19, Dnajc2, Dnajc8, Dnajc9, Dnm1l, Dock2, Dok2, Dph3, Dph5, Dph7, Dpm1, Dpp4, Drc8,
Dscc1, Dsn1, Dtd1, Dtd2, Dtl, Dtx2, Dubr, Dusp10, Dusp11, Dusp2, Dusp5, Dusp6, Dvl2, Dym, Dync1li1, Dynll1, Dynlt2a2, Dynlt2a3, E130215H24Rik, E230016M11Rik, E2f3, E2f7, E4f1, Eaf1, Eapp,
Ebag9, Ebpl, Ecd, Echs1, Eci1, Ecm1, Edc4, Edem3, Eed, Eef1akmt2, Eef2, Eefsec, Eftud2, Egr1, Eif1, Eif1ax, Eif2a, Eif2ak1, Eif2ak3, Eif2b1, Eif2b4, Eif2s1, Eif2s2, Eif2s3x, Eif3a,
Eif3b, Eif3e, Eif3h, Eif3i, Eif4a2, Eif4a3, Eif4e2, Eif4ebp1, Eif4ebp2, Eif4g2, Eif4h, Eif5, Eif5a, Elac2, Eldr, Elf1, Elk4, Ell, Ell2, Eloc, Elovl3, Elp1, Elp5, Elp6, Emc4,
Emc8, Endog, Engase, Eno1, Eno1b, Enoph1, Ensa, Entpd6, Entrep3, Eny2, Ep300, Ep400, Epb41, Epb41l4aos, Epc1, Epn1, Epor, Eprs1, Eral1, Ercc3, Ercc4, Ercc6, Ercc6l2, Ergic2, Erh,
Ermard, Ermardl1, Ermardl2, Ermp1, Ero1a, Erp29, Esco2, Espl1, Espnl, Esyt2, Etaa1, Etfb, Etnk1, Etohd2, Ets2, Etv3, Ewsr1, Exoc7, Exoc8, Exosc1, Exosc4, Exosc6, Exosc7, F730035M05Rik, Fadd,
Fads2, Faf1, Fahd1, Fam168a, Fam168b, Fam174c, Fam50a, Fam53a, Fam72a, Fam76b, Fancc, Far1, Farsa, Fau, Fbxl12os, Fbxl15, Fbxl6, Fbxl9, Fbxo22, Fbxo3, Fbxo48, Fdxr, Fem1a, Fem1b, Fem1c,
Fermt3, Fgfbp3, Fgfr1op2, Fh1, Ficd, Fis1, Fkbp7, Fkbp8, Flvcr1, Fmc1, Fmr1, Fmr1os, Fnbp4, Fntb, Focad, Fos, Foxred1, Foxred2, Fpgs, Frat1, Frat2, Ftsj3, Fubp1, Fus, Fv1,
G2e3, G3bp1, Gabarap, Gabpa, Gabpb1, Gabpb2, Gadd45b, Gak, Galnt10, Ganab, Ganc, Gapdh, Gars1, Gart, Gata3un, Gatb, Gatc, Gcat, Gclm, Gcsh, Gdpd1, Gemin2, Gemin4, Gemin6, Get1,
Gfm2, Gfpt1, Gfpt2, Ggct, Ggcx, Ggps1, Gigyf2, Gin1, Gk5, Gla, Glg1, Glmn, Glo1, Glod4, Glrx, Gls, Glul, Gm10052, Cycs, Gm10584, Gm12191, Gm13272, Gm13277, Gm13278, Gm13279,
Gm13288, Gm13289, Gm13290, Gm13363, Gm13483, Gm14023, Gm14634, Gm15760, Gm16023, Gm16853, Gm19710, Gm1976, Gm20756, Gm2518, Gm4890, Gm5113, Gm5129, Gm5617, Gm5643, Gm6225, Gm6793, Gm7008, Gm7367, Gm9895, Gmnn,
Gmppa, Gmppb, Gmpr2, Gmps, Gnai3, Gnb1l, Gnl2, Gnl3, Gnmt, Golph3l, Got1, Gp1ba, Gpatch3, Gphr, Gpn2, Gpn3, Gpr19, Gprasp3, Gpx4, Grcc10, Grina, Grpel2, Gspt1, Gstcd, Gsto1,
Gstp1, Gtf2a1, Gtf2a2, Gtf2b, Gtf2e1, Gtf2f1, Gtf2h3, Gtpbp4, Gtpbp8, Gxylt1, Gypa, Gys1, Gzf1, Gzmm, H13, H1f1, H2-D1, H2-DMa, H2-K1, H2-L, H2-Q4, H2-T22, H2ac12, H2ac15, H2ac21,
H2ac22, H2ac25, H2ac6, H2ac8, H2aj, H2az1, H2bc1, H2bc12, H2bc14, H2bc15, H2bc18, H2bc21, H2bc22, H2bc26, H2bc27, H2bc4, H2bc6, H2bc8, H2bc9, H3c11, H3c14, H3c2, H3c3, H3c4, H3c6,
H3c7, H3c8, H3f3a, H4c1, H4c11, H4c12, H4c14, H4c16, H4c2, H4c3, H4c4, H4c6, H4c8, Hacl1, Hadha, Hadhb, Haghl, Hapstr1, Hars1, Haus2, Haus3, Haus4, Haus6, Hax1, Hba-a2,
Hbb-b1, Hbb-b2, Hbb-bs, Hbq1b, Hcfc1r1, Hcst, Hdac7, Hddc2, Hdgf, Hdhd2, Hdlbp, Heatr3, Heatr5a, Hectd4, Hells, Hemgn, Herc1, Herpud1, Hes6, Hexb, Hexim2, Hgh1, Hif1a, Higd1a, Hilpda,
Hint1, Hira, Hirip3, Hjurp, Hk2, Hmg20a, Hmgb1, Hmgb2, Hmgb3, Hmgcl, Hmgn5, Hmmr, Hmox2, Hnrnpa1, Hnrnpa2b1, Hnrnpa3, Hnrnpab, Hnrnpc, Hnrnpdl, Hnrnph1, Hnrnph3, Hnrnpk, Hnrnpl, Hnrnpm, Hnrnpu,
Hook2, Hoxc10, Hoxc9, Hps1, Hps6, Hscb, Hsd17b10, Hsd17b12, Hsd17b8, Hsp90aa1, Hsp90ab1, Hsp90b1, Hspa5, Hspa8, Hspa9, Hspd1, Hspe1, Hsph1, Htt, Huwe1, Hycc1, Hyls1, I830077J02Rik, Iars1, Iba57,
Ibtk, Icam1, Id1, Id2, Idh2, Idh3a, Idh3g, Idua, Ier2, Ier3, Ier3ip1, Ier5, Ifi35, Ifi47, Ifih1, Ifitm2, Ifnar2, Ifnz, Ifrd1, Ifrd2, Imp3, Ighmbp2, Ik, Il4i1b, Il9r,
Ilf2, Ilf3, Immt, Impact, Impdh2, Inafm1, Ing1, Ing5, Ino80, Inpp5d, Insig1, Ints12, Ints13, Ints14, Ints2, Ints3, Ints6l, Ipo7, Ipo8, Ipp, Ippk, Iqcc, Iqgap3, Irag2, Irak1bp1,
Irak2, Irak4, Irf1, Irf2bpl, Irs2, Isca1, Iscu, Isg20, Isg20l2, Ist1, Isy1, Itch, Itfg2, Itga2b, Itga4, Itm2b, Itpr1, Itprip, Ivns1abp, Iws1, Jade1, Jak1, Jmjd6, Jmjd8, Jpt1,
Jup, Kank2, Kansl1, Kansl2, Kantr, Kat7, Kat8, Kbtbd3, Kcnk5, Kcnk7, Kdm5b, Kdm6a, Kdsr, Khdc4, Khk, Kif11, Kif20a, Kif22, Kif2c, Kifc5b, Kin, Klf1, Klf10, Klf11, Klf13,
Klf16, Klf6, Klhl11, Klhl18, Klhl21, Klhl7, Knl1, Kpnb1, Kri1, Krtcap2, Kxd1, L2hgdh, L3mbtl2, Lactb2, Lamtor1, Lamtor4, Laptm5, Larp7, Las1l, Lcmt2, Ldah, Ldha, Lemd2, Leng1, Leprot,
Letm2, Lfng, Lgals1, Lhb, Lin7c, Lin9, Lmln, Lmna, Lockd, Lpxn, Lrp10, Lrrc27, Lrrc41, Lrrc51, Lrrc57, Lta4h, Luc7l, Luc7l2, Lyar, Lyl1, Lyn, Lyrm2, Lyset, Lztr1, Mad1l1,
Mad2l1, Mad2l1bp, Maea, Mageb3, Magoh, Mak16, Malat1, Malt1, Man1a, Man1b1, Manf, Map1lc3b, Map2k2, Map2k3, Map3k10, Map3k2, Map3k7, Mapk1, Mapkap1, MARC2, Marchf3, Marchf7, Marcksl1, Mars2, Mastl,
Mat2a, Matr3, Mau2, Mavs, Max, Mbd5, Mbd6, Mblac1, Mbnl1, Mbtps1, Mcat, Mcl1, Mcm4, Mcm6, Mcph1, Mdh2, Mdn1, Med1, Med17, Med18, Med21, Med24, Med28, Med30, Med7,
Mepce, Mesd, Metap1d, Mettl16, Mettl23, Mettl25, Mettl25b, Mettl26, Mettl3, Mettl6, Mettl8, Mettl9, Mfap1a, Mfsd2a, Mfsd2b, Mgme1, Mib1, Micos13, Mid1ip1, Mif, Miip, Mims1, Mindy1, Minpp1, Mir106b,
Mir18, Mir1893, Mir1934, Mir1938, Mir1945, Mir207, Mir3082, Mir3091, Mir320, Mir423, Mir5121, Mir5122, Mir5123, Mir5133, Mir678, Mir707, Mirlet7i, Mis12, Mis18a, Mkks, Mlec, Mlh1, Mllt11, Mmachc, Mmadhc,
Mnd1, Moap1, Mob1a, Mob1b, Mob2, Mgat2, Mogs, Mpc2, Mpdu1, Mphosph6, Mplkip, Mpp2, Mpp7, Mpv17, Mpzl1, Mre11a, Mrfap1, Mri1, Mrm1, Mrm3, Mrnip, Mrpl1, Mrpl12, Mrpl13, Mrpl15,
Mrpl18, Mrpl2, Mrpl21, Mrpl28, Mrpl32, Mrpl40, Mrpl44, Mrpl49, Mrpl50, Mrpl51, Mrpl57, Mrpl9, Mrps14, Mrps23, Mrps28, Mrps35, Mrps6, Mrs2, Msh2, Msh4, Msh6, Mst1, Msto1, Mt2, Mta2, Psap,
Mtch2, Mtcp1, Mterf1b, Mtf2, Mtfr2, Mthfsd, Mtif2, Mtln, Mtmr2, Mtmr4, Mtrfr, Mttp, Mul1, Mxd4, Mxi1, Mybbp1a, Mybl2, Myl6, Mylip, Myo19, Myo1c, Myo1g, Myo5a, Mypop, Mzt2,
Naa10, Naa38, Naaa, Nabp1, Nadk, Nadk2, Nanp, Nap1l4, Napepld, Narf, Nars1, Nars2, Nat10, Nat8f1, Ncapd2, Ncapg, Ncaph, Nceh1, Nck1, Ncoa1, Ncoa4, Ncoa5, Ncstn, Ndel1, Ndfip1,
Drg1, Ndrg1, Ndufa10, Ndufa2, Ndufa6, Ndufa7, Ndufaf3, Ndufb10, Ndufb11, Ndufb2, Ndufb9, Ndufc2, Ndufs2, Ndufs3, Ndufs5, Ndufv1, Ndufv3, Nedd1, Nedd8, Nek1, Nek2, Nelfa, Nfam1, Nfat5, Nrf1, Nfe2l1, Nfe2l2,
Nfkbia, Nfs1, Nfx1, Nfyb, Ngrn, Nhlrc2, Niban3, Nipbl, Nit1, Nit2, Nkiras1, Nktr, Nmd3, Nmnat1, Nmrk1, Nmt1, Noa1, Noazfp, Noct, Nol10, Myc, Nol7, Nolc1, Nom1, Nop10,
Nop14, Nop2, Nop53, Nop56, Nop58, Nopchap1, Nosip, Npat, Npm1, Nprl3, Tec, Sf1, Nrarp, Nrdc, Nrde2, Nrros, Nrtn, Nsa2, Nsrp1, Nsun3, Nsun6, Nt5dc3, Ntmt1, Nub1, Nubp1,
Nucks1, Nucleolin, Nudt21, Nudt8, Nufip2, Nup155, Nup37, Nup50, Nup54, Nup62, Nup85, Lnpk, Nusap1, Nutf2, Nutf2-ps1, Nxf1, Nxpe4, Oat, Oaz1, Oaz1-ps, Obi1, Ociad1, Odad3, Odc1, Ogdh, Oip5,
Oip5os1, Olfml2a, Opa3, Orai3, Orc1, Orc3, Orc4, Orc5, Orc6, Ormdl1, Osbpl7, Osbpl8, Osbpl9, Osgep, Osgepl1, Ost4, Otos, Otub1, Otud5, Otulin, Oxa1l, Oxld1, Oxnad1, P2rx4, P2ry1,
P4ha1, P4hb, Pabpc1, Pabpn1, Pacc1, Pacs2, Padi3, Paf1, Pagr1a, Paics, Paip2, Paip2b, Pak2, Pam16, Pank1, Parg, Parm1, Parn, Parpbp, Particl, Patz1, Paxbp1, Pbrm1, Pcbd2, Pccb,
Pcid2, Pcif1, Pclaf, Pcmt1, Pcna, Pcnp, Pcnt, Pcyox1, Pcyox1l, Pdcd11, Pdcd2, Pdcd6, Pdcd7, Pde12, Pde6d, Pdha1, Pdhb, Pdik1l, Pdlim5, Pdp2, Pdss2, Pdxp, Peak1, Peg13, Peli1,
Pex10, Pex11b, Pex12, Pex3, Pex39, Pfdn2, Pgam1, Pgghg, Pggt1b, Pgp, Pgrmc1, Pgs1, Phaf1, Pheta2, Phf20l1, Phf23, Phf8, Phospho1, Phpt1, Phrf1, Phtf1, Phtf1os, Phtf2, Phykpl, Pi4kb,
Pif1, Piga, Pigh, Pigl, Pign, Pigw, Pim1, Pim2, Pisd, Pisd-ps2, Pithd1, Pitpnc1, Pitrm1, Pkd2l2, Pklr, Pkmyt1, Pla2g12a, Plek, Plekha4, Plekhj1, Plk4, Plscr3, Pmaip1, Pmf1, Pms1,
Pms2, Pnma1, Pno1, Pnp, Pnpla6, Pnpla8, Pnrc1, Pold2, Poldip3, Pole4, Polg2, Poli, Polm, Poln, Rpa2, Polr2a, Polr2b, Polr3b, Polr3d, Polr3g, Polr3gl, Polr3k, Pon3, Pop1, Pop4,
Pop7, Pot1a, Ppa1, Ppan, Ppat, Ppcdc, Ppia, Ppid, Ppil3, Ppip5k2, Ppm1a, Ppm1d, Ppm1g, Ppme1, Ppp1cb, Ppp1cc, Ppp1r10, Ppp1r12b, Ppp1r15a, Ppp1r15b, Ppp1r36dn, Ppp1r8, Ppp2r1a, Ppp2r1b, Ppp3ca,
Ppp4c, Ppp4r3a, Ppp4r3b, Ppp5c, Ppp6r2, Ppwd1, Pqbp1, Pradc1, Praf2, Prc1, Prcc, Prcp, Prdx1, Prdx3, Prdx4, Prdx5, Prdx6, Primpol, Prkab1, Prkag1, Prkcsh, Prkdc, Prmt2, Prmt7, Prmt9,
Prnp, Prodh, Prorp, Prorsd1, Prpf18, Prpf3, Prpf38a, Prpf38b, Prpf39, Prpf40a, Prpf6, Prpsap2, Prr14, Prrt2, Prune1, Prxl2a, Psat1, Psen1, Psma5, Psma6, Psmb2, Psmb3, Psmb4, Psmb5, Psmc5,
Psmd12, Psmd2, Psmd4, Psmd5, Psmd7, Psmd9, Psme3, Pspc1, Ptbp1, Ptcd3, Ptdss1, Ptgr2, Ptgr3, Ptp4a1, Ptpa, Ptpn18, Lars1, Ptrh2, Ptrhd1, Pts, Pttg1, Pttg1ip, Puf60, Pum1, Pura,
Pus3, Pygb, Pygl, Pygo2, Pym1, Qrich1, Qtgal, Qtrt1, R3hcc1l, R74862, Rab11fip4os1, Rab18, Rab21, Rab27a, Rab33b, Rab38, Rab5b, Rab6a, Rabgap1l, Rabggta, Rabggtb, Rabif, Rac2, Rack1, Rad1,
Rad23a, Rad50, Rad54b, Rad9a, Rad9b, Rae1, Raf1, Raly, Ramacl, Ranbp1, Ranbp10, Ranbp2, Rangap1, Rap2b, Rapgef6, Rars2, Rassf7, Rb1cc1, Rbbp4, Rbbp7, Rbks, Rbm12b2, Rbm14, Rbm22, Rbm25,
Rbm26, Rbm3, Rbm33, Rbm38, Rbm39, Rbm3os, Rbm5, Rbm6, Rbm7, Rbm8a, Rc3h1, Rc3h2, Rccd1, Rchy1, Rcl1, Rcn2, Rdm1, Relch, Retreg2, Retsat, Rex1bd, Rexo2, Rfc4, Rfc5, Rgcc,
Rgs1, Rgs2, Rhag, Rhbdd1, Rhbdd3, Rhbdf2, Rhoa, Rint1, Riok1, Ripk3, Ripor1, Rita1, Rlim, Rmc1, Rmdn1, Rmi1, Rmrp, Rnaseh2a, Rnaseh2c, Rnd1, Rnf10, Rnf111, Rnf123, Rnf135, Rnf141, Zfp36,
Rnf166, Rnf167, Rnf168, Rnf17, Rnf19a, Rnf20, Rnf225, Rnf34, Rnf4, Rnf5, Rnf7, Rnft1, Rnh1, Rnmt, Rnpc3, Rnps1, Rnu11, Rnu12, Romo1, Ropn1l, Rp9, Rpa1, Rpa3, Rpap1, Rpf1,
Rpf2, Rpl10, Rpl13, Rpl13a, Rpl14, Rpl15, Rpl18, Rpl18a, Rpl21, Rpl22, Rpl22l1, Rpl23, Rpl27, Rpl28, Rpl3, Rpl30, Rpl31, Rpl34, Rpl34-ps1, Rpl36al, Rpl36a, Rpl41, Rpl5, Rpl7a, Rpl7l1, Rpl8,
Rpl9, Rplp0, Rplp1, Rplp2, Rpp38, Rprd1a, Rprd2, Rps10, Rps11, Rps12, Rps13, Rps14, Rps15a, Rps16, Rps17, Rps19, Rps2, Rps20, Rps21, Rps27, Rps27a, Rps27l, Rps27rt, Rps28, Rps29,
Rps3a1, Rps5, Rps6, Rps6ka5, Rps6kb1, Rps7, Rps8, Rps9, Rpsa, Rptor, Rpusd2, Rraga, Rrbp1, Rrm1, Rrm2b, Rrn3, Rrp36, Rrs1, Rsad1, Rsbn1, Rsbn1l, Rsl1d1, Rspry1, Rsrc2, Rufy1,
Runx1, Rxrb, Sac3d1, Safb2, Samhd1, Samm50, Samsn1, Sap18, Sap18b, Sass6, Sat1, Sbds, Scamp3, Scand1, Scarb1, Scarna2, Scd2, Scfd1, Scly, Sco2, Sde2, Sdf2, Sdhaf1, Sdhd, Sec23ip,
Sec31a, Sec61a1, Sec61a2, Secisbp2, Seh1l, Selenbp1, Selenoh, Selenoi, Selenos, Selenot, Selenow, Selplg, Senp1, Senp5, Sephs2, Septin11, Septin2, Septin7, Serinc1, Serinc3, Serp1, Sertad1, Sertad2, Sesn2, Setd1b,
Setd4, Setd6, Setdb2, Wbp4, Sf3a2, Sf3b1, Sf3b4, Sfpq, Sfr1, Sfxn2, Sfxn5, Sgf29, Sgo1, Sh3bgrl, Sh3bgrl3, Shc1, Shoc2, Sigmar1, Sil1, Simc1, Sipa1, Sirt1, Sirt6, Ska2, Skic8,
Skp1, Slbp, Slc10a3, Slc11a2, Slc15a4, Slc16a1, Slc16a13, Slc16a6, Slc17a9, Slc1a4, Slc20a1, Slc22a21, Slc22a5, Slc25a21, Slc25a3, Slc25a30, Slc25a36, Slc25a4, Slc25a40, Slc25a46, Slc25a5, Slc26a1, Slc26a2, Slc29a2, Slc2a1,
Slc30a5, Slc30a9, Slc33a1, Slc33a2, Slc35a4, Slc35b1, Slc35e2, Slc38a2, Slc39a13, Slc39a7, Slc43a3, Slc44a2, Slc50a1, Slc5a3, Slc68a2, Slc6a6, Slc6a9, Slc75a1, Slc7a1, Slc7a5, Slc7a6os, Slc9a1, Slc9a8, Slf2, Slirp,
Slx9, Smad3, Smap1, Smarca4, Smarca5, Smarcb1, Smarcc1, Smc2, Smc3, Smc4, Smc5, Smcr8, Smdt1, Smg5, Smg6, Smg9, Smim10l1, Smim13, Smim30, Smndc1, Smtn, Smyd3, Smyd4, Snapc5, Snhg10,
Snhg12, Snhg15, Snhg16, Snhg17, Snhg20, Snhg26, Snhg3, Snhg5, Snhg6, Snhg7, Snhg8, Snhg9, Snora16a, Snora21, Snora62, Snora64, Snora75, Snora78, Snord104, Snord1c, Snord33, Snord34, Snord35a, Snord38a, Snord42a,
Snord43, Snord45b, Snord49a, Snord49b, Snord52, Snord55, Snord57, Snord68, Snord73b, Snord83b, Snord96a, Snrnp200, Snrnp25, Snrnp70, Snrpa1, Snrpb, Snrpe, Snrpg, Snupn, Snw1, Snx1, Snx11, Snx14, Snx17, Snx2,
Snx20, Snx30, Snx5, Soat2, Acat2, Sod1, Sod2, Sp4, Spag5, Spag7, Spcs2, Spcs3, Spg11, Sphk2, Spmap1, Spn, Spop, Sprtn, Sptssa, Spty2d1, Sqle, Sqstm1, Sra1, Srd5a3, Add1, Srebf2,
Srek1ip1, Srgn, Srp14, Srp68, Srpk2, Srr, Srrt, Srsf10, Srsf2, Srsf3, Srsf6, Srsf7, Srxn1, Ssb, Ssbp2, Ssr3, Ssr4, Ssu72, St3gal1, St3gal4, St7, St7l, St8sia4, Stard4, Stard7,
Stat6, Stc2, Stk17b, Stk25, Stk35, Stmn1, Stmp1, Stom, STRA13, Strada, Strap, Strn3, Stt3a, Stt3b, Stx5a, STXBP3A, Sub1, Sumf2, Sumo1, Sumo2, Sun1, Supt4a, Supt6, Supv3l1, Surf1,
Surf2, Susd1, Susd6, Swi5, Swsap1, Swt1, Syf2, Syncrip, Syvn1, Tacc3, Taf10, Taf12, Taf13, Taf1d, Taf5, Taldo1, Taok1, Tapbp, Tardbp, Tars1, Tars3, Tasp1, Tatdn1, Tax1bp1, TAZ,
Tbc1d7, Tbc1d8b, Tbcc, Tbrg1, Tbrg4, Tceal9, Tceanc, Tcerg1, Tcp1, Tcta, TCTE3, Tdp2, Tdrd3, Tdrd9, Tedc2, Tefm, Polk, Tent5c, Terf1, Tex30, Tfam, Tfb2m, Tfrc, Tgfbrap1, Tgoln1,
Tgoln2, Thap1, Thap6, Thap7, Thoc5, Thoc6, Thrap3, Thumpd1, Thumpd3, Tial1, Tigit, Timm17a, Timm17b, Timm21, Timm23, Timm29, Timm44, Timm8a1, Timm8b, Tinf2, Tipin, Tlcd1, Tle3, Tle4, Tlnrd1,
Tmbim6, Tmc6, Tmco1, Tmco6, Tmed1, Tmed10, Tmed3, Tmed4, Tmed5, Tmem106c, Tmem107, Tmem109, Tmem11, Tmem116, Tmem123, Tmem126a, Tmem129, Tmem140, Tmem143, Tmem14c, Tmem161a, Tmem164, Tmem165, Tmem175, Tmem179b,
Tmem183a, Tmem185b, Tmem208, Tmem214, Tmem230, Tmem234, Tmem254, Tmem260, Tmem35a, Tmem60, Tmem69, Tmem87a, Tmem97, Tmpo, Tmsb10, Tmt1a, Tnf, Tnfrsf12a, Tnks2, Tnni3, Tnpo2, Tnpo3, Tnrc6c, Tob1, Tob2,
Togaram1, Tomm34, Tomm40, Tomm5, Tomm6, Tomm7, Top1, Top3a, Topors, Tor1aip1, Tor1b, Tpd52l2, Tpi1, Tpp2, Tpr, Tprg1l, Tprkb, Tpt1, Tra2a, Tra2b, Trak2, Trap1, Trappc1, Trappc2b, Triap1,
Trib3, Trim25, Trim27, Trim28, Trim35, Trim56, Trim65, Trir, Trmo, Trmt1, Trmt10a, Trmt11, Trmt112, Trmt1l, Trmt2a, Trnau1ap, Troap, Trp53, Trp53rkb, Tsacc, Tsen2, Tshz1, Tsn, Tspo, Tspo2,
Tspoap1, Tspyl1, Tspyl2, Tsr1, Tsr2, Tssc4, Tssk6, Ttc1, Ttc14, Ttc7, Tti2, Ttyh2, Tuba1b, Tuba1c, Tubb2a, Tubd1, Tubgcp5, Tuft1, Tut1, Twf1, Twf2, Txlng, Txn1, Txn2, Txndc11,
Txndc17, Txnl1, Txnl4a, Tyk2, Tyms, Tyw1, Tyw2, Tzmp1, Ubald1, Ubap2, Ubap2l, Ubb-ps, Ube2c, Ube2d-ps, Ube2d3, Ube2g1, Ube2s, Ube2t, Ube2v2, Ube2z, Ube3c, Uba52, Ubl7, Ubn2, Ubxn8,
Ucp2, Uhrf2, Ulk1, Ulk2, Unc13d, Unc50, Upf3a, Uqcc1, Uqcc2, Uqcc5, Uqcr10, Uqcr11, Uqcrb, Uqcrfs1, Uqcrh, Uqcrq, Urgcp, Usp11, Usp39, Usp42, Usp5, Usp53, Usp8, Usp9x, Uspl1,
Utp14b, Utp23, Utp6, Uty, Uvssa, Vamp1, Vamp3, Vars2, Vaultrc5, Vav1, Vcl, Vcp, Vcpkmt, Vegfa, Vgll4, Vkorc1, Vmn2r29, Vmp1, Vps11, Vps13b, Vps16, Vps33a, Vps35, Vps37b, Vps41,
Blm, Vti1a, Was, Washc2, Washc4, Wbp1, Wbp11, Wbp1l, Wbp2, Wdr43, Wdr44, Wdr45b, Wdr55, Wdr5b, Wdr62, Wdr70, Wdr74, Wdr76, Wdr90, Whamm, Wipi2, Wnk1, Wrn, Xkr5, Xpa,
Xpo1, Xrcc2, Rad51, Xrcc6, Xrn2, Yars2, Yipf2, Yju2, Ywhae, Ywhag, Ywhah, Ywhaq, Zbed5-ps, Zbtb1, Zbtb11, Zbtb44, Zbtb49, Zbtb6, Zbtb9, Zc3h10, Zc3h11a, Zc3h13, Zc3hav1, Zc3hav1l, Zcchc10, Zcchc2,
Zcchc7, Zcchc9, Zdhhc16, Zdhhc3, Zdhhc5, Zeb2os, Zfand5, Zfat, Zfp1, Zfp1008, Zfp119a, Zfp119b, Zfp143, Zfp146, Zfp169, Zfp180, Zfp182, Zfp189, Zfp207, Zfp266, Zfp267, Zfp282, Zfp3, Zfp317, Zfp322a,
Zfp329, Zfp367, Zfp369, Zfp36l1, Zfp36l2, Zfp386, Zfp398, Zfp410, Zfp426, Zfp438, Zfp457, Zfp472, Zfp513, Zfp54, Zfp560, Zfp574, Zfp58, Zfp583, Zfp598, Zfp607a, Zfp607b, Zfp617, Zfp619, Zfp622, Zfp638,
Zfp639, Zfp644, Zfp655, Zfp668, Zfp68, Zfp691, Zfp709, Zfp747, Zfp758, Zfp788, Zfp790, Zfp809, Zfp81, Zfp825, Zfp830, Zfp84, Zfp866, Zfp87, Zfp871, Zfp882, Zfp930, Zfp942, Zfp943, Zfp944, Zfp955a,
Zfp955b, Zfp956, Zfp959, Zfp961, Zfp963, Zfp97, Zfp983, Zfp984, Zfr, Zfyve27, Zic5, Zkscan1, Zmat1, Zmat2, Zmat5, Zmym1, Zmynd8, Znhit2, Znhit3, Znrd2, Znrf2, Zranb2, Zrsr2, Zswim3, Zup1,
Zzz3
